thymidylate synthase activity
Gallus gallus, Gene Ontology annotations

Catalysis of the reaction: 5,10-methylenetetrahydrofolate + dUMP = 7,8-dihydrofolate + thymidylate.

Identifier: GO:0004799
Parent terms: is a 5,10-methylenetetrahydrofolate-dependent methyltransferase activity
Aspect: molecular function
Evidence codes: IBA biological aspect of ancestor; IEA electronic annotation

Genes annotated directly (1):
- TYMS (thymidylate synthetase): enables, IEA; IBA
